# cefepime

Organism: Homo sapiens
Source: DSigDB
Evidence: text mining of abstracts

Genes named with it (8):
- SLC9A6 (solute carrier family 9 member A6): PMID 22761698, 23102478, 22988806, 21932140, 24287463, 24106606
- CSF2 (colony stimulating factor 2): PMID 24139880, 20960941, 21919869, 22395944, 23529866
- SERPINF2 (serpin family F member 2): PMID 23998017, 23133456, 24684983, 22399177, 22399180
- SUMF2 (sulfatase modifying factor 2): PMID 19892478, 22072497, 21742679, 24603963, 20185547, 20576749
- EFEMP2 (EGF-like fibulin extracellular matrix protein 2): PMID 22985886, 24607428, 24989663, 24133105, 22348803, 20360397
- CYLD (CYLD lysine 63 deubiquitinase): PMID 24701189, 21752977, 21617313, 24076192, 24031725, 22871227
- KSR1 (kinase suppressor of ras 1): PMID 20464138, 22245117, 22209070, 21255875, 21324977, 20960941
- REG3A (regenerating family member 3 alpha): PMID 23219246, 22668859, 20086158, 24055218, 24055218
